Compound: Tomelukast
Species: Homo sapiens
Database: DSigDB
Evidence: PubChem bioassay activity

Targets (5):
- CYP3A4 (cytochrome P450 family 3 subfamily A member 4): Potency 2.5119 uM
- PPARG (peroxisome proliferator activated receptor gamma): Ratio Potency (uM) 0.989298 uM; Potency 2.1872 uM; Ratio Potency (uM) 3.33603 uM; Potency 8.7076 uM
- NR3C1 (nuclear receptor subfamily 3 group C member 1): Potency 23.9145 uM
- TDP1 (tyrosyl-DNA phosphodiesterase 1): Potency 21.136 uM; Potency 23.715 uM
- VDR (vitamin D receptor): Potency 44.6684 uM
